tyrosinemia type I
Danio rerio, Alliance of Genome Resources disease annotations

A tyrosinemia that has material basis in deficiency of the enzyme fumarylacetoacetate hydrolase resulting in an increase in fumarylacetoacetate which inhibits previous steps in tyrosine degradation leading to an accumulation of tyrosine in the body.

Identifier: DOID:0050726
Synonyms: FAH-RELATED DISORDER; hepatorenal tyrosinemia; hepatorenal tyrosinemias; hereditary tyrosinemia, type I; type I hypertyrosinemia; tyrosinemia type 1
Parent terms: is a tyrosinemia
Evidence codes: IEA electronic annotation

Associated genes (1):
- fah (fumarylacetoacetate hydrolase (fumarylacetoacetase)): implicated via orthology, IEA based on FAH (Hsa), Fah (Mmu), Fah (Rno), fah-1 (Cel)
